Organism: Drosophila melanogaster
Source: FlyBase phenotype annotations (phenotypic class, or the anatomical structure affected)

Genes whose perturbation gives this phenotype (2):
- tkv (thickveins): tkv<8> (embryonic stage) PMID:7720555
- unpg (unplugged): unpg<r1> PMID:8582298; unpg<r225> PMID:8582298; unpg<r37> PMID:8582298

Phenotype: embryonic/larval ganglionic tracheal branch 3
Any embryonic/larval ganglionic tracheal branch (FBbt:00000325) that is part of some tracheal metamere 3 (FBbt:00005028).
Identifier: FBbt:00000329
Synonyms: GB3
Parent terms: is a embryonic/larval ganglionic tracheal branch; part of tracheal metamere 3
